Organism: Homo sapiens
Source: Harmonizome
Gene-disease associations curated from genetic association studies

## atherosclerosis; cardiovascular diseases; metabolic syndrome x; obesity
disease cluster belonging to disease group cardiovascular (Genetic Association Database)
Genes: APOA5

## chronic renal failure; inflammation; kidney failure, chronic; malnutrition
disease cluster belonging to disease group renal (Genetic Association Database)
Genes: IL10, IL6

## chronic renal failure; kidney failure, chronic; uremia
disease cluster belonging to disease group renal (Genetic Association Database)
Genes: GLO1

## adolescent nephronophthisis, tapeto-retinal degeneration and hepatic fibrosis
disease cluster belonging to disease group renal (Genetic Association Database)
Genes: NPHP3

## fetal membranes, premature rupture
Genes: FAS, MMP1, SERPINH1

## sepsis; septic shock; shock, septic; systemic infection
disease cluster belonging to disease group infection (Genetic Association Database)
Genes: IL6

## congenital adrenal hyperplasia (cah)
disease cluster belonging to disease group developmental (Genetic Association Database)
Genes: CYP21A2

## arthritis, rheumatoid; atherosclerosis; disease susceptibility; rheumatoid arthritis
disease cluster belonging to disease group immune (Genetic Association Database)
Genes: MTHFR

## abortion, spontaneous; abruptio placentae; blood coagulation disorders, inherited; pregnancy complications, hematologic; thrombophilia
disease cluster belonging to disease group reproduction (Genetic Association Database)
Genes: F2, F5, MTHFR

## bronchial asthma (childhood only)
disease cluster belonging to disease group immune (Genetic Association Database)
Genes: ELP1

## adenocarcinoma; barrett esophagus; esophageal neoplasms; gastroesophageal reflux; oesophageal neoplasm
disease cluster belonging to disease group cancer (Genetic Association Database)
Genes: GSTM1, GSTP1, GSTT1

## carcinoma, squamous cell; cervical neoplasm; papillomavirus infections; squamous cell carcinoma; uterine cervical neoplasms
disease cluster belonging to disease group cancer (Genetic Association Database)
Genes: GSTM1, GSTT1, TP53

## anoxia; brain injuries; hypotension
disease cluster belonging to disease group unknown (Genetic Association Database)
Genes: APOE

## breast neoplasms; head and neck neoplasms; mammary neoplasms; neoplasms; neoplasms, prostatic; prostatic neoplasms
disease cluster belonging to disease group cancer (Genetic Association Database)
Genes: MTHFR

## colorectal neoplasms; colorectal neoplasms, hereditary nonpolyposis; genital neoplasms, female; neoplasms
disease cluster belonging to disease group cancer (Genetic Association Database)
Genes: MLH1, MSH2

## immunoglobulin a
disease cluster belonging to disease group immune (Genetic Association Database)
Genes: CLEC16A, DGKZ, FAS, HLA-DQA1, IFIH1

## apoplexy; brain ischemia; sinus thrombosis, intracranial; stroke
disease cluster belonging to disease group cardiovascular (Genetic Association Database)
Genes: F2, F5

## central nervous system vascular malformations; intracranial arteriovenous malformations; thrombosis
disease cluster belonging to disease group unknown (Genetic Association Database)
Genes: F2, F5

## cholesterol, hdl; cardiovascular disease; obesity; hyperuricemia
disease cluster belonging to disease group metabolic (Genetic Association Database)
Genes: HTR2A

## body weight; colles' fracture; fractures, spontaneous; osteoporosis, postmenopausal
disease cluster belonging to disease group unknown (Genetic Association Database)
Genes: COL1A1

## cell transformation, neoplastic; neoplasms
disease cluster belonging to disease group cancer (Genetic Association Database)
Genes: MET, XPC

## end stage renal disease
Genes: NOS3, VDR

## birth weight; weight gain
disease cluster belonging to disease group unknown (Genetic Association Database)
Genes: GNB3, LEP

## coronary heart disease; myocardial infarction
disease cluster belonging to disease group cardiovascular (Genetic Association Database)
Genes: ICAM1

## kidney diseases; urinary tract infections; vesico-ureteral reflux
disease cluster belonging to disease group infection (Genetic Association Database)
Genes: ACE

## cancer; lung cancer
disease cluster belonging to disease group cancer (Genetic Association Database)
Genes: MYCL

## hearing impairment; hearing loss; hearing loss, noise-induced; occupational diseases
disease cluster belonging to disease group unknown (Genetic Association Database)
Genes: GJB2

## pml
A viral infectious disease that involves reactivation of JC polyomavirus in immune-compromised individuals which causes the loss of white matter (which is made up of myelin, a substance the surrounds and protects nerve fibers) in multiple areas of the brain. The symptoms include hemiparesis, aphasia, dysarthria, hemianopia, cognitive impairment and coma. (Human Disease Ontology, DOID_643)
Genes: TP53

## fibrosis; hepatitis c, chronic; inflammation
disease cluster belonging to disease group unknown (Genetic Association Database)
Genes: HLA-B, HLA-DRB1

## cardiomyopathy, dilated; chagas cardiomyopathy; chagas disease;
disease cluster belonging to disease group cardiovascular (Genetic Association Database)
Genes: IL1B, IL1RN


Collection: GAD Gene-Disease Associations
